# PMC7614775-EMS178742-supplement-Proteomics Table 1.pdf-178-ZNF174 ZNF174

Organism: Homo sapiens
Source: Enrichr library Rummagene transcription factors
Set type: gene sets mined from supplementary tables of open-access papers
Resource: https://rummagene.com/

Genes (54):
- APC (APC regulator of Wnt signaling pathway)
- ARMC5 (armadillo repeat containing 5)
- ATM (ATM serine/threonine kinase)
- BCL11B (BCL11 transcription factor B)
- BRMS1L (BRMS1 like transcriptional repressor)
- CTC1 (CST telomere replication complex component 1)
- DCAF1 (DDB1 and CUL4 associated factor 1)
- DOCK11 (dedicator of cytokinesis 11)
- DOCK8 (dedicator of cytokinesis 8)
- EIF2AK4 (eukaryotic translation initiation factor 2 alpha kinase 4)
- EPS15 (epidermal growth factor receptor pathway substrate 15)
- FASTK (Fas activated serine/threonine kinase)
- FDXR (ferredoxin reductase)
- GET4 (guided entry of tail-anchored proteins factor 4)
- GHDC (GH3 domain containing)
- GRAP2 (GRB2 related adaptor protein 2)
- GSR (glutathione-disulfide reductase)
- HECTD4 (HECT domain E3 ubiquitin protein ligase 4)
- HENMT1 (HEN methyltransferase 1)
- HK3 (hexokinase 3)
- HSPA8 (heat shock protein family A (Hsp70) member 8)
- ITGB1BP1 (integrin subunit beta 1 binding protein 1)
- ITGB2 (integrin subunit beta 2)
- KMT2D (lysine methyltransferase 2D)
- LTV1 (LTV1 ribosome biogenesis factor)
- MAPKAPK3 (MAPK activated protein kinase 3)
- MCM3AP (minichromosome maintenance complex component 3 associated protein)
- MIB1 (MIB E3 ubiquitin protein ligase 1)
- MIOS (meiosis regulator for oocyte development)
- NELFCD (negative elongation factor complex member C/D)
- NLRC5 (NLR family CARD domain containing 5)
- NUP88 (nucleoporin 88)
- OAS3 (2'-5'-oligoadenylate synthetase 3)
- PHGDH (phosphoglycerate dehydrogenase)
- PNPLA6 (patatin like domain 6, lysophospholipase)
- PPP2R3C (protein phosphatase 2 regulatory subunit B''gamma)
- PREX1 (phosphatidylinositol-3,4,5-trisphosphate dependent Rac exchange factor 1)
- RASA2 (RAS p21 protein activator 2)
- RFC1 (replication factor C subunit 1)
- RNF213 (ring finger protein 213)
- RPS6KA1 (ribosomal protein S6 kinase A1)
- SEC13 (SEC13 homolog, nuclear pore and COPII component)
- SLAMF7 (SLAM family member 7)
- SLFN5 (schlafen family member 5)
- SYNCRIP (synaptotagmin binding cytoplasmic RNA interacting protein)
- SYNE2 (spectrin repeat containing nuclear envelope protein 2)
- TACC1 (transforming acidic coiled-coil containing protein 1)
- TMCO6 (transmembrane and coiled-coil domains 6)
- TOPBP1 (DNA topoisomerase II binding protein 1)
- TRAPPC8 (trafficking protein particle complex subunit 8)
- TSEN15 (tRNA splicing endonuclease subunit 15)
- USP14 (ubiquitin specific peptidase 14)
- ZFYVE19 (zinc finger FYVE-type containing 19)
- ZNF598 (zinc finger protein 598, E3 ubiquitin ligase)

Study: PMC7614775
